# Aganglionic megacolon

Organism: Homo sapiens
Source: Human Phenotype Ontology gene annotations

An abnormality resulting from a lack of intestinal ganglion cells (i.e., an aganglionic section of bowel) that results in bowel obstruction with enlargement of the colon.

Genes with this phenotype in their diseases (151):
- IFT74: Isolated Joubert syndrome (ORPHA:475, occasional); Bardet-Biedl syndrome (ORPHA:110, very rare)
- L1CAM: X-linked complicated corpus callosum dysgenesis (OMIM:304100, 1/2); X-linked complicated corpus callosum dysgenesis (ORPHA:1497, occasional)
- FANCE: Fanconi anemia (ORPHA:84, occasional)
- TCTN1: Isolated Joubert syndrome (ORPHA:475, occasional)
- SCLT1: Bardet-Biedl syndrome (ORPHA:110, very rare)
- TCTN2: Isolated Joubert syndrome (ORPHA:475, occasional)
- PIBF1: Isolated Joubert syndrome (ORPHA:475, occasional)
- SMO: Hirschsprung disease (ORPHA:388, very frequent)
- EDNRB: Hirschsprung disease (ORPHA:388, very frequent); Waardenburg-Shah syndrome (ORPHA:897, very frequent); ABCD syndrome (OMIM:600501, 1/1); 3 more
- TUBA1A: Lissencephaly due to TUBA1A mutation (ORPHA:171680, very rare)
- KRAS: Oculoectodermal syndrome (ORPHA:3339, frequent)
- CPLANE1: Isolated Joubert syndrome (ORPHA:475, occasional)
- SREBF1: Hirschsprung disease (ORPHA:388, very frequent)
- ATRX: X-linked alpha-thalassemia-intellectual disability syndrome (ORPHA:847, occasional)
- BCOR: microphthalmia, syndromic 1 (OMIM:309800)
- ECE1: Hirschsprung disease (ORPHA:388, very frequent); Hirschsprung disease, cardiac defects, and autonomic dysfunction (OMIM:613870, 1/1)
- XRCC2: Fanconi anemia (ORPHA:84, occasional)
- SNAI2: Piebaldism (ORPHA:2884, occasional); Waardenburg syndrome type 2 (ORPHA:895, occasional)
- B9D1: Isolated Joubert syndrome (ORPHA:475, occasional)
- SUFU: Isolated Joubert syndrome (ORPHA:475, occasional)
- FANCB: Fanconi anemia (ORPHA:84, occasional)
- BRCA2: Fanconi anemia (ORPHA:84, occasional)
- FANCL: Fanconi anemia (ORPHA:84, occasional)
- BBS9: Bardet-Biedl syndrome (ORPHA:110, very rare)
- SH2B1 (SH2B adaptor protein 1): Distal 16p11.2 microdeletion syndrome (ORPHA:261222, frequent)
- DDX59: orofaciodigital syndrome V (OMIM:174300, 1/6); Orofaciodigital syndrome type 5 (ORPHA:2919, occasional)
- ARL6: Bardet-Biedl syndrome 1 (OMIM:209900, occasional); Bardet-Biedl syndrome (ORPHA:110, very rare)
- KIT: Piebaldism (ORPHA:2884, occasional); piebaldism (OMIM:172800)
- PIGN: Fryns syndrome (ORPHA:2059, occasional)
- RET: multiple endocrine neoplasia type 2B (OMIM:162300); Hirschsprung disease (ORPHA:388, very frequent); Haddad syndrome (ORPHA:99803, very frequent); 2 more
- B9D2 (B9 domain containing 2): Isolated Joubert syndrome (ORPHA:475, occasional)
- RAD51C: Fanconi anemia (ORPHA:84, occasional)
- MAD2L2: Fanconi anemia (ORPHA:84, occasional)
- LZTFL1 (leucine zipper transcription factor like 1): Bardet-Biedl syndrome (ORPHA:110, very rare)
- NSD1: Sotos syndrome (ORPHA:821, very rare)
- APC2: Sotos syndrome (ORPHA:821, very rare)
- MKKS: McKusick-Kaufman syndrome (OMIM:236700); Bardet-Biedl syndrome (ORPHA:110, very rare); McKusick-Kaufman syndrome (ORPHA:2473, occasional)
- FANCI: Fanconi anemia (ORPHA:84, occasional)
- RFWD3: Fanconi anemia (ORPHA:84, occasional)
- ARL13B: Isolated Joubert syndrome (ORPHA:475, occasional)
- TCF4: Pitt-Hopkins syndrome (ORPHA:2896, very rare)
- ERBB3: Hirschsprung disease (ORPHA:388, very frequent); visceral neuropathy, familial, 1, autosomal recessive (OMIM:243180, 5/5)
- CCDC28B (coiled-coil domain containing 28B): Bardet-Biedl syndrome 1 (OMIM:209900, occasional)
- FAAP100: Fanconi anemia (ORPHA:84, occasional)
- PGAP2: Hyperphosphatasia-intellectual disability syndrome (ORPHA:247262, occasional); hyperphosphatasia with impaired intellectual development syndrome 3 (OMIM:614207, 1/2)
- BBS2: Bardet-Biedl syndrome (ORPHA:110, very rare)
- SOX10: Waardenburg-Shah syndrome (ORPHA:897, very frequent); Peripheral demyelinating neuropathy-central dysmyelinating leukodystrophy-Waardenburg syndrome-Hirschsprung disease (ORPHA:163746, very frequent); Waardenburg syndrome type 4C (OMIM:613266); 2 more
- SLX4: Fanconi anemia (ORPHA:84, occasional)
- EDN3: Congenital central hypoventilation syndrome (ORPHA:661, occasional); Hirschsprung disease (ORPHA:388, very frequent); Waardenburg-Shah syndrome (ORPHA:897, very frequent); 2 more
- TRIM32: Bardet-Biedl syndrome (ORPHA:110, very rare)
- MBTPS2: Ichthyosis follicularis-alopecia-photophobia syndrome (ORPHA:2273, occasional); IFAP syndrome 1, with or without BRESHECK syndrome (OMIM:308205, 2/13); BRESEK syndrome (ORPHA:85284, frequent)
- BBS5: Bardet-Biedl syndrome (ORPHA:110, very rare)
- SDCCAG8: Bardet-Biedl syndrome (ORPHA:110, very rare)
- ARX: X-linked lissencephaly with abnormal genitalia (ORPHA:452, occasional)
- BDNF: Congenital central hypoventilation syndrome (ORPHA:661, occasional)
- CEP104: Isolated Joubert syndrome (ORPHA:475, occasional)
- CEP19: Bardet-Biedl syndrome (ORPHA:110, very rare)
- TMEM231: Joubert syndrome with oculorenal defect (ORPHA:2318, occasional)
- SLC6A8: creatine transporter deficiency (OMIM:300352); X-linked creatine transporter deficiency (ORPHA:52503, frequent)
- SEMA3D: Hirschsprung disease (ORPHA:388, very frequent)
- CEP41: Joubert syndrome with ocular anomaly (ORPHA:220493, occasional); Isolated Joubert syndrome (ORPHA:475, occasional)
- GDNF (glial cell derived neurotrophic factor): Congenital central hypoventilation syndrome (ORPHA:661, occasional); Hirschsprung disease (ORPHA:388, very frequent); Hirschsprung disease, susceptibility to, 3 (OMIM:613711, 1/1)
- CEP120: Joubert syndrome with ocular anomaly (ORPHA:220493, occasional); Isolated Joubert syndrome (ORPHA:475, occasional)
- TOGARAM1: Isolated Joubert syndrome (ORPHA:475, occasional)
- PIGL: Hyperphosphatasia-intellectual disability syndrome (ORPHA:247262, occasional)
- ACTG2: Familial visceral myopathy (ORPHA:2604, occasional); visceral myopathy 1 (OMIM:155310)
- SEC24C: 22q11.2 deletion syndrome (ORPHA:567, occasional)
- UBE2T: Fanconi anemia (ORPHA:84, occasional)
- KIAA0753: Isolated Joubert syndrome (ORPHA:475, occasional)
- FANCM: Fanconi anemia (ORPHA:84, occasional)
- HIRA: 22q11.2 deletion syndrome (ORPHA:567, occasional)
- FANCF: Fanconi anemia (ORPHA:84, occasional)
- BBS4: Bardet-Biedl syndrome (ORPHA:110, very rare)
- PIGY: Hyperphosphatasia-intellectual disability syndrome (ORPHA:247262, occasional)
- PIGO: Hyperphosphatasia-intellectual disability syndrome (ORPHA:247262, occasional); hyperphosphatasia with impaired intellectual development syndrome 2 (OMIM:614749, 1/3)
- GP1BB: 22q11.2 deletion syndrome (ORPHA:567, occasional)
- PIGV: hyperphosphatasia with impaired intellectual development syndrome 1 (OMIM:239300, 1/7); Hyperphosphatasia-intellectual disability syndrome (ORPHA:247262, occasional)
- BRIP1: Fanconi anemia (ORPHA:84, occasional)
- HYLS1 (HYLS1 centriolar and ciliogenesis associated): Isolated Joubert syndrome (ORPHA:475, occasional)
- BBS12 (Bardet-Biedl syndrome 12): Bardet-Biedl syndrome (ORPHA:110, very rare)
- PIGW: Hyperphosphatasia-intellectual disability syndrome (ORPHA:247262, occasional)
- MYO1H: Congenital central hypoventilation syndrome (ORPHA:661, occasional)
- ARL3: Isolated Joubert syndrome (ORPHA:475, occasional)
- NAA10: microphthalmia, syndromic 1 (OMIM:309800)
- SEMA3C: Hirschsprung disease (ORPHA:388, very frequent)
- TMEM216 (transmembrane protein 216): Joubert syndrome with oculorenal defect (ORPHA:2318, occasional)
- SCAPER: Bardet-Biedl syndrome (ORPHA:110, very rare)
- DDX3X: Toriello-Carey syndrome (ORPHA:3338, frequent)
- RAD51: Fanconi anemia (ORPHA:84, occasional)
- IFT27: Bardet-Biedl syndrome (ORPHA:110, very rare)
- RMRP: Cartilage-hair hypoplasia (ORPHA:175, occasional); cartilage-hair hypoplasia (OMIM:250250, 8/108)
- BBIP1: Bardet-Biedl syndrome (ORPHA:110, very rare)
- PAX3: Waardenburg syndrome type 3 (OMIM:148820); Waardenburg syndrome type 1 (ORPHA:894, occasional)
- ERCC4: Fanconi anemia (ORPHA:84, occasional)
- JMJD1C: 22q11.2 deletion syndrome (ORPHA:567, occasional)
- CBY1: Isolated Joubert syndrome (ORPHA:475, occasional)
- SETBP1: Schinzel-Giedion syndrome (ORPHA:798, occasional)
- NRTN: Hirschsprung disease (ORPHA:388, very frequent)
- AHI1: Joubert syndrome with ocular anomaly (ORPHA:220493, occasional); Isolated Joubert syndrome (ORPHA:475, occasional)
- KIFBP: Goldberg-Shprintzen syndrome (OMIM:609460, 14/15); Goldberg-Shprintzen megacolon syndrome (ORPHA:66629, very frequent)
- FOXF1 (forkhead box F1): Congenital alveolar capillary dysplasia (ORPHA:210122, occasional)
- KITLG: Waardenburg syndrome type 2 (ORPHA:895, occasional)
- COMT: 22q11.2 deletion syndrome (ORPHA:567, occasional)
- PHOX2B: Congenital central hypoventilation syndrome (ORPHA:661, occasional); Haddad syndrome (ORPHA:99803, very frequent); Hirschsprung disease-ganglioneuroblastoma syndrome (ORPHA:2151, very frequent); 2 more
- INPP5E: Joubert syndrome with ocular anomaly (ORPHA:220493, occasional); Isolated Joubert syndrome (ORPHA:475, occasional)
- MITF: Waardenburg-Shah syndrome (ORPHA:897, very frequent); Waardenburg syndrome type 2 (ORPHA:895, occasional)
- SF3B4: Nager acrofacial dysostosis (OMIM:154400)
- RREB1 (ras responsive element binding protein 1): 22q11.2 deletion syndrome (ORPHA:567, occasional)
- PALB2: Fanconi anemia (ORPHA:84, occasional)
- BBS7 (Bardet-Biedl syndrome 7): Bardet-Biedl syndrome (ORPHA:110, very rare)
- OFD1: Isolated Joubert syndrome (ORPHA:475, occasional)
- TBX1: 22q11.2 deletion syndrome (ORPHA:567, occasional)
- PGAP3: Hyperphosphatasia-intellectual disability syndrome (ORPHA:247262, occasional)
- NPHP1 (nephrocystin 1): Joubert syndrome with renal defect (ORPHA:220497, occasional); Bardet-Biedl syndrome (ORPHA:110, very rare)
- CC2D2A: Joubert syndrome with oculorenal defect (ORPHA:2318, occasional)
- LBX1 (ladybird homeobox 1): Congenital central hypoventilation syndrome (ORPHA:661, occasional)
- KIAA0586: Isolated Joubert syndrome (ORPHA:475, occasional)
- ASCL1: Haddad syndrome (ORPHA:99803, very frequent)
- BBS10: Bardet-Biedl syndrome (ORPHA:110, very rare)
- TMEM218: Isolated Joubert syndrome (ORPHA:475, occasional)
- CEP290: Joubert syndrome with oculorenal defect (ORPHA:2318, occasional); Bardet-Biedl syndrome (ORPHA:110, very rare)
- ZEB2: Mowat-Wilson syndrome (OMIM:235730, 272/613); Mowat-Wilson syndrome due to a ZEB2 point mutation (ORPHA:261552, frequent); Mowat-Wilson syndrome due to monosomy 2q22 (ORPHA:261537, frequent)
- DHCR7: Smith-Lemli-Opitz syndrome (ORPHA:818, occasional); Smith-Lemli-Opitz syndrome (OMIM:270400)
- BRCA1: Fanconi anemia (ORPHA:84, occasional)
- FANCC: Fanconi anemia (ORPHA:84, occasional)
- TMEM237: Joubert syndrome with renal defect (ORPHA:220497, occasional); Joubert syndrome with oculorenal defect (ORPHA:2318, occasional); Isolated Joubert syndrome (ORPHA:475, occasional)
- SALL4: Duane-radial ray syndrome (OMIM:607323, 1/13); Acro-renal-ocular syndrome (ORPHA:959, occasional)
- TYR: Waardenburg syndrome type 2 (ORPHA:895, occasional)
- ATP7A: Hirschsprung disease (ORPHA:388, very frequent)
- KATNIP: Isolated Joubert syndrome (ORPHA:475, occasional)
- BBS1 (Bardet-Biedl syndrome 1): Bardet-Biedl syndrome 1 (OMIM:209900, occasional); Bardet-Biedl syndrome (ORPHA:110, very rare)
- TCTN3: Isolated Joubert syndrome (ORPHA:475, occasional)
- ABCD1: Hirschsprung disease (ORPHA:388, very frequent)
- ZNF423: Joubert syndrome with oculorenal defect (ORPHA:2318, occasional)
- CFAP418: Bardet-Biedl syndrome (ORPHA:110, very rare)
- FANCD2: Fanconi anemia (ORPHA:84, occasional)
- ARVCF: 22q11.2 deletion syndrome (ORPHA:567, occasional)
- UFD1: 22q11.2 deletion syndrome (ORPHA:567, occasional)
- CSPP1: Isolated Joubert syndrome (ORPHA:475, occasional)
- IFT172: Bardet-Biedl syndrome (ORPHA:110, very rare)
- RPGRIP1L: Joubert syndrome with renal defect (ORPHA:220497, occasional)
- WDPCP: Bardet-Biedl syndrome (ORPHA:110, very rare)
- ERBB2: Hirschsprung disease (ORPHA:388, very frequent)
- ARMC9 (armadillo repeat containing 9): Isolated Joubert syndrome (ORPHA:475, occasional)
- PDE6D: Isolated Joubert syndrome (ORPHA:475, occasional)
- MKS1: Joubert syndrome with ocular anomaly (ORPHA:220493, occasional); Isolated Joubert syndrome (ORPHA:475, occasional); Bardet-Biedl syndrome (ORPHA:110, very rare)
- FANCA: Fanconi anemia (ORPHA:84, occasional)
- TMEM138 (transmembrane protein 138): Joubert syndrome with oculorenal defect (ORPHA:2318, occasional)
- TMEM67: Isolated Joubert syndrome (ORPHA:475, occasional)
- TTC8 (tetratricopeptide repeat domain 8): Bardet-Biedl syndrome (ORPHA:110, very rare)
- FANCG (FA complementation group G): Fanconi anemia (ORPHA:84, occasional)

Identifier: HP:0002251
Synonyms: Enlarged colon lacking nerve cells; Hirschsprung megacolon
Parent terms: is a Abnormal enteric ganglion morphology; is a Megacolon
Child terms with annotated genes: Short-segment aganglionic megacolon (2); Long-segment aganglionic megacolon (2); Total colonic aganglionosis (1)
